Musculoskeletal Abnormalities
Homo sapiens, Comparative Toxicogenomics Database

Identifier: MESH:D009139

Marker or mechanism genes (7):
- ABL1 (ABL proto-oncogene 1, non-receptor tyrosine kinase): PMID 28288113
- AHR2: PMID 22242167
- FOXC2 (forkhead box C2): PMID 9106663
- RARG (retinoic acid receptor gamma): PMID 9142499
- SKI (SKI proto-oncogene): PMID 9284043
- TGFB2 (transforming growth factor beta 2): PMID 9217007
- TMCO1 (transmembrane and coiled-coil domains 1): PMID 20018682
